Disease: fumarase deficiency
Species: Danio rerio
Database: Alliance of Genome Resources disease annotations
Description: An amino acid metabolic disorder characterized by metabolic acidosis, elevated levels of fumaric acid in the urine, early-onset hypotonia, profound psychomotor retardation, and brain abnormalities that has material basis in homozygous or compound heterozygous mutation in FH on 1q43.
Identifier: DOID:0111261
Synonyms: FMRD; fumarate hydratase deficiency; fumaric aciduria
Parent terms: is a autosomal recessive disease; is a Muscle Hypotonia; is a Psychomotor Disorders; is a amino acid metabolic disorder
Evidence codes: IEA electronic annotation

Associated genes (1):
- fh (fumarate hydratase): implicated via orthology, IEA based on FH (Hsa)
